Organism: Gallus gallus
Source: miEAA, miRTarBase mature

microRNAs (1):
- gga-miR-21-5p

microRNA set: MIR6073
